Organism: Homo sapiens
Source: miEAA, NPInter mature

microRNAs (17):
hsa-miR-4305, hsa-miR-524-3p, hsa-miR-374a-3p, hsa-miR-4298, hsa-miR-1302, hsa-miR-330-3p, hsa-miR-590-3p, hsa-miR-374b-3p, hsa-miR-520d-3p, hsa-miR-600, hsa-miR-548x-3p, hsa-miR-3122, hsa-miR-361-3p, hsa-miR-323b-3p, hsa-miR-183-3p, hsa-miR-545-3p, hsa-miR-1248

microRNA set: KIAA0408
